Phenotype: absent Z line
Species: Mus musculus
Database: Mouse Genome Informatics, Mammalian Phenotype annotations of single-gene genotypes
Description: missing the cross-striation bisecting the I band of striated muscle myofibrils and serving as the anchoring point of actin filaments at either end of the sarcomere
Identifier: MP:0004092
Synonyms: absent Z band; absent Z disc; absent Z disk; absent Z lines; absent Z-line
Parent terms: is a abnormal Z line morphology

Genes whose perturbation gives this phenotype (3):
- Dmpk (dystrophia myotonica-protein kinase): Dmpk<tm1Rdd>/Dmpk<tm1Rdd> PMID:8673132
- Itpa (inosine triphosphatase (nucleoside triphosphate pyrophosphatase)): Itpa<tm1Skmi>/Itpa<tm1Skmi> PMID:19498443
- Slc8a1 (solute carrier family 8 (sodium/calcium exchanger), member 1): Slc8a1<tm1Yin>/Slc8a1<tm1Yin> PMID:12781968
